# MRPL55

Organism: Homo sapiens
Source: Enrichr library BioPlex 2017
Set type: proteins that physically interact with the named protein or belong to its complex
Resource: http://bioplex.hms.harvard.edu/

Genes (14):
MRPL12, MRPS30, RPL13, MRPL46, MRPL50, MRPL47, MRPL41, MRPL37, MRPL42, MRPL39, MRPL4, MRPL35, MRPL10, MRPL28
